Transcription factor: ZNF337 (zinc finger protein 337)
Species: Homo sapiens
Database: ChEA3 tissue library, pancreas
Content: genes co-expressed with the factor in samples of this tissue

Co-expressed genes (300):
APBB3, AGAP6, AHSA2P, ZNF862, TTLL3, ECHDC2, TBC1D3L, GABBR1, CDK3, ZNF133, IFT172, AGAP4, WASH2P, CCNL2, CPT1B, STK36, AGAP5, AP1G2, GTF2IP12, SH3GL1P3, INTS3, AGAP9, ZNF692, CDK5RAP3, PILRB,
RP4-800G7.2, EZH1, PHYKPL, KAT2A, RP13-104F24.1, CCDC57, RP11-259G18.2, MROH7-TTC4, GTF2IP20, RP5-966M1.6, RP13-104F24.3, FHIP2B, ATG16L2, CICP14, ATG4B, CHKB, WASH6P, CLK2, CYP2D6, MZF1, SPDYE16, NPIPA7, CHD3, NPIPB3, ANKZF1,
SNRNP70, CALCOCO1, CDRT4, POLR2J3, ZNF266, RBM5, AFG3L1P, RABL2A, STRADA, AC007000.10, LY6G5B, RP11-514P8.6, PLA2G6, ACCS, TNS2, CRIPAK, TNFRSF25, ZBTB48, RP11-484D2.3, NPIPB5, CDK10, SPDYE5, PNPLA7, ADAMTS10, ASIC3,
TUBG2, AGER, SIN3B, CENPT, TRIM52, NBPF15, RECQL5, DPH7, TTC21A, MAN2C1, MATCAP1, GABRE, HDAC6, D2HGDH, TNFRSF14, NPIPA1, RP11-1277A3.2, MLLT6, RP11-1070B7.2, WDR59, NAT9, RP11-793H13.10, FAM156B, MAPK8IP3, CUL9,
STAG3L5P, SNED1, KLF17P1, RAB11FIP1P1, LCAT, LZTR1, RP11-460E7.8, ZNF783, NSUN5P1, SPDYE2, FCHSD1, SCNN1D, SHFL, AC093838.4, YJEFN3, TAFAZZIN, MYO15B, TRPV1, SUMO4, ULK3, ZNF276, SPDYE1, ASB16, ENGASE, ENOSF1,
RP11-1070B7.1, AC009237.8, ALKBH6, MAU2, NKTR, YJU2B, TMEM198B, KHDC4, MAST2, PGGHG, RP11-949J7.8, SEC31B, RP11-252A24.2, NANOGP5, RP11-274B21.2, KIFC2, LENG8, PABPC1L, LPIN3, TMEM175, POGZ, DNAAF9, FAM193B, ARFGAP1, SDHAP1,
MC1R, ALS2CL, LTB4R, TSC2, PCED1A, STX16, RP11-141C7.2, RP11-295P9.13, POLHP1, TYK2, IDUA, RNPC3, THBS3, PMS2P3, CROCC, EXD3, ADAMTS13, TEPSIN, RP3-449O17.1, SGSM2, NPEPL1, RP11-927P21.5, IL11RA, JMJD7-PLA2G4B, PLA2G4B,
AVIL, SPDYE10, INTS11, RTEL1-TNFRSF6B, CHKB-CPT1B, MMP19, VMP1, MTATP6P1, COG7, ACAD10, SLC23A3, ACIN1, SH3GLB2, WDR91, DNM1, LUC7L, DENND6B, ARRDC1, DMTF1, TUBGCP6, NXF1, UBA7, LRRC37A2, RP11-392E22.9, MRI1,
WASH7P, SPDYE3, NEIL1, NRBP2, NOTCH4, CPSF1, RHOT2, PLXNA3, AMT, SLC25A27, RP11-419C5.2, SLC71A3P, STK11IP, AP000347.2, NOD1, COLQ, DIP2A, TMEM259, MEF2B, ZNF789, MIB2, CEP164, TBC1D17, CACNB1, CNKSR1,
HSF4, WDR6, NISCH, ELMOD3, CTC-471F3.5, NAIP, ZBTB12BP, HDAC10, IKBKB, L3MBTL1, UPK3BL1, ZMIZ2, LRP5L, SPPL2B, SDHAP2, UVSSA, SH2B1, STAG3, CAPN3, WBP1, MROH1, TSC1, RP11-206L10.2, ZNF514, COL7A1,
SLC26A6, SAP25, HEXD, PAPLN, ACAP3, PCGF3, TSPOAP1, TUBG1P, COL27A1, CDK18, DGKH, NUTM2G, VAMP1, RGS11, TAF1C, DTX2P1, CLASRP, SLC17A4, STAG3L3, MST1P2, CYP2D7, STAT6, MYO18A, LLGL2, MMP25,
RP11-574K11.31, ZNF83, ZNF415P1, LIME1, SLC49A3, MAP3K6, ENTPD6, WASHC1, ST6GALNAC4P1, CROCCP3, AP000347.4, DMPK, MSANTD2, SLC8B1, PYROXD2, SRRM2, FAAH, OSBPL7, BAZ2B, FCSK, UCKL1, PRPF40B, RABL2B, MKNK1, POU5F1
